Organism: Mus musculus
Source: singleCellBase
Tissue: Biliary

Markers, PMID 31080135 (1):
- Tspan8 (tetraspanin 8)

Cell type: Stem cells, Biliary
Subtypes: Mammary stem cells
Papers: YAP, but Not RSPO-LGR4/5, Signaling in Biliary Epithelial Cells Promotes a Ductular Reaction in Response to Liver Injury
